BMI1 (BMI1 proto-oncogene, polycomb ring finger)
Homo sapiens, ChIP-Atlas target genes

Method: ChIP-seq peaks within 1 kb of the transcription start site, averaged over public experiments; at most 1,000 genes are listed

Genes ranked by mean peak score (1000):
TAL1, QTRT2, CCDC191, PTPN13, AP1S1, ZNF473, VRK3, RNF139, TMEM9, SDCBP2, CACUL1, CCDC30, ZNF497, GATA2, PES1, WHR1, DXO, SPATA2, DNAAF3, SF1, DRC9, RSPH1, NAP1L1, MCM7, AP4M1,
RFC5, LOC112694756, IFT70B, PIK3R2, WFDC3, DNTTIP1, SIPA1L1, OVCA2, TLX2, TTC23L, HSP90B1, ACAP2, CRNKL1, CFAP61, LENG1, KLHL18, KIF9, RPL35A, PRR3, EFTUD2, DNAAF19, ZBBX, LRRC49, E4F1, TP53BP1,
DMBX1, TCTN3, NAA40, MTRNR2L8, WIPF2, RHPN1, HSPB6, BCL2L1, ZNF324B, PPAN-P2RY11, PPAN, MBD4, IFT122, GNL1, ANGEL1, CFAP36, DNAJC16, RAB36, PHOSPHO2, CFAP210, THNSL1, PROSER3, DMWD, MZF1, COPS3,
SSBP2, TMEM67, PRKAR1A, THAP10, DYRK1B, IQCH, AAGAB, RFX1, TM9SF1, HSPH1, DYRK3, CCDC34, SMG7, PUM1, CHLSN, CFAP54, HMGCS1, ENDOV, DYRK1A, TTC7A, MCFD2, JMJD8, MOB3A, IZUMO4, CFAP251,
PIN1, POLL, DPCD, MAPRE3, ZC3H10, GTF3C4, DDX31, FANK1, PPP2R1A, WDR54, C2orf81, RTF2, CEP112, MOCS3, DPM1, SEMA4B, FZR1, SYT5, TOR2A, UVRAG, STK11IP, IPO11, CCPG1, PIERCE2, PELI1,
IFT22, BFSP1, POLRMT, SRFBP1, CYTH2, TPM3, DSTN, RNF32, UBXN2B, CSTPP1, MVK, MOK, ACTR6, MORN4, EBNA1BP2, CFAP57, ORAI3, SPATA17, GPATCH2, RFC2, NRSN2, PPP1R21, ZBTB48, DNAH7, TPCN1,
DRC10, MTRNR2L2, CTU1, NEK10, HIC1, GPR107, PARS2, NCOA5, SAXO2, EFL1, AHI1, DHX40, ZNF594, SLC60A2, PAK4, LHX6, PCF11, TMOD1, FOXJ1, CCDC184, FHAD1, POFUT2, DYNC2I2, ITGB3BP, EFCAB7,
FOXN2, ZSCAN5A, TSEN2, TBCEL-TECTA, TBCEL, MORN3, MICOS13, HSD11B1L, RUNDC1, PTGES3L-AARSD1, PTGES3L, ZC3H3, TRIT1, MIB2, YJU2B, CALR3, C19orf44, OTUB1, NUDT2, KIF24, U2AF2, CHCHD3, PICK1, SYS1, ZNF184,
ZNF287, PTPN1, HMGCR, MAN1B1, ANKS1B, POMT2, GSTZ1, MSMO1, SGTA, EFHC1, PDCD6, ITSN1, TSPAN19, LRRIQ1, MRPS21, C16orf46, STK32C, LRRC27, C1orf159, IQUB, ZSWIM1, BRCA1, HMG20B, LZTFL1, MICOS10-NBL1,
MICOS10, PRDM4, UBE2O, AANAT, MINK1, FUZ, CRYZL1, IFT70A, DYNC2I1, YWHAQ, CDK4, IL20RA, CEP41, TMX4, FAM204A, TXNDC17, KIAA0753, LINS1, ASB7, MAPK10, NUMA1, LRTOMT, PRKCSH, ODAD3, ZNF862,
CCDC74A, LPIN2, CLBA1, NR2F2, CLVS2, PPP1R11, FOXI3, FBXL13, ARMC10, SPATA13, TSNAXIP1, RANBP10, PRR29, DYNC2H1, CIPC, RGPD2, DYNC2LI1, FSIP1, CIMIP6, XPR1, CFAP91, RGPD1, CELF6, KMT5C, MLEC,
PRDM14, RALB, CDK20, TMEM53, ARMH1, GLB1L3, MEAK7, NBPF1, SNRPF, CPLANE2, SIK3, DNAAF8, ANKS3, ALKBH5, HMGN2, DSE, DCP1B, UBXN6, BBS1, SLC27A1, STX8, ELMOD2, CFAP52, AKAP11, STOML2,
CFAP144, TRIM36, ATOSA, PDE4A, YIPF3, POLR1C, TNPO1, INTS8, RPP38, CSNK1G2, NDUFS3, KBTBD4, METTL15, KIF18A, KIF23, TPGS1, MED25, KLF14, STRN4, FKRP, TRMT5, SLC38A6, PRMT5, DLG4, SPATC1L,
RRP12, USP54, NACAD, COG7, YWHAZ, SPCS1, GLT8D1, RND2, ZNF324, CYP46A1, IPO4, TAF6, CNPY4, TMF1, HSPA12A, TOM1L2, DRC3, PREPL, CAMKMT, COPB2, LIAT1, NME9, EHD1, SREK1, B9D1,
GTF2E2, DNAAF2, DYNLL1, RNF5, AGPAT1, OSCP1, L3MBTL2, LRRC56, THBS3, MTX1, ARFGAP1, CENPH, TOR3A, THTPA, CHD4, NUCB2, CBX5, TYW2, WDR35, TRIP12, FBXO36, SYVN1, PPM1E, RNF40, CFAP119,
DNAAF11, USP30, P4HA1, LRRC73, FAM185A, MIER1, PHTF1, SLC25A46, RUFY2, NUDT4B, ARMC2, CYC1, WDR74, SPG21, KLHDC10, OTX1, PANK2, HSPBP1, TMEM106B, RFX3, CARS1, ARL13B, TMEM231, ZNF76, ENTREP2,
DNAJC10, DCAF15, TCTN1, MAP9, POLD3, REEP6, PCSK4, LETM2, CCDC146, ARID4A, TLX3, CFAP43, SERTAD3, SLC4A8, RSPH14, SPATA33, VGLL2, TMX2, MED19, RXRA, P2RX6, FAAP24, CEP89, NAA38, RUFY1,
FAM86B1, TTF1, MAFA, PGD, EFHD2, DNAI4, MARK3, ARL6, TREX1, SWSAP1, TEX264, BTBD3, FOXN3, NICOL1, PPP1R12B, MPZL3, DAD1, IQCE, GPR137, DNAJC1, PEF1, MRPS2, PIERCE1, ENO4, ACOX3,
RALGAPA1, FAM234A, CIMAP3, ZNF446, DYNLRB2, HSDL1, DNAAF1, BAD, ARRDC4, NQO1, COQ7, ZNF768, SF3A1, CCDC157, PACRGL, CFAP20DC, BSCL2, CCDC175, PODNL1, MYG1, MYCBP, IQCC, GTF2IRD2B, CHN1, CEP135,
TSPYL4, PCNX4, E2F3, HNRNPF, GJA3, NDUFA8, MORN5, DUSP3, NOTCH2NLA, TXNL4B, DHX38, TMED10, ING1, TMEM107, CIMIP5, ZNF84, MAK, G3BP1, CSNK1G1, ETFRF1, DNAI7, RER1, MORN1, SPN, IFT38,
ANKRD54, GFI1, MORN2, DHX57, CNOT8, SPAG16, CACYBP, APTX, GRIK5, CFAP298-TCP10L, CFAP298, LMAN2L, KIF3B, SARAF, WDTC1, GLRX5, CYB5D1, TRUB2, COQ4, CCDC13, MRPL10, LRRC46, AGTRAP, NOTCH2, RAB11FIP2,
CFAP58, SF3B5, POLR3H, HEATR6, TIGD4, SFXN2, ARL3, ARFIP1, JUND, CDC14A, TOB1, DNAJA1, THG1L, STXBP4, COX11, TSGA10, RAVER1, C2orf15, IQSEC1, PKIG, ZNF165, TADA2B, CFAP184, TTLL1, IP6K1,
SH3BGR, LCA5L, PRKN, PACRG, FAM161A, QTRT1, BSG, GJC1, CABIN1, LOC390877, GTF2F1, DAGLA, BTRC, SRSF7, AXDND1, FOXO6, RIN1, SP2, TMEM91, TMEM234, EIF3I, PHC1, PBX4, MIA3, NPHP1,
YWHAE, DNAJB1, GET3, CYSTM1, PCGF1, GOLGB1, HS1BP3, SRPRB, NOTCH2NLC, ARL4A, RBBP6, ZFYVE28, SDE2, ERICH6, CYB561, DUSP18, DYNLT4, CLCN3, CFAP73, TMED8, SAMD15, STX18, FAM120B, MARCHF8, FAM47E,
NOTCH2NLB, C1orf53, POLD2, FER, WIZ, VSX2, VDAC3, FAM227B, DTWD1, TAGLN2, UFSP2, RNF141, FBXW7, CFAP53, NUDC, RGL1, ARPC5, UBXN11, OXR1, ELP1, ABITRAM, SFR1, WDR73, MED9, MYPOP,
ARHGAP39, IFT172, FAM110A, PIH1D2, NKAPD1, LMBRD1, MLF1, CCDC74B, FBXW9, RPF2, MEAF6, CCDC40, AP1M1, PNKD, CFAP99, CEP152, MICU2, MPC2, DCAF6, KATNIP, GTF3C1, STK33, SHOC2, BBIP1, VTA1,
NMBR, TENT5C, IDH2, STXBP5L, KNOP1, KIFBP, ARMC3, B9D2, C7orf57, DERL3, MECOM, ERG, CFAP45, ZNHIT1, PLOD3, TBC1D16, CAND1, ODF2, ZNF24, LRGUK, MAP3K14, TCAF2, DUSP6, RASGEF1B, EFCAB12,
CHURC1-FNTB, CHURC1, RASA3, CFAP263, CHCHD5, SPICE1, TULP3, CCS, CCDC87, WDR13, GEMIN8, BBS9, ZBTB40, NDUFS7, SEC61A2, KATNAL2, ULK4, OLIG3, LOC728392, CFAP77, WHRN, TRAPPC2L, GALNS, ERICH2, AGPAT5,
SLC25A3, ABI2, DALRD3, PCOTH, MIPEP, TEX2, AP3D1, ZC3H13, ID1, PLEKHG5, ATP13A1, RUVBL1, CALHM6, ALX1, SYBU, NET1, CEP162, SPATA4, FAM47E-STBD1, CCNO, RHBDD2, ALDH1A2, MNS1, TCTN2, COPS7B,
FAM227A, CBY1, LYRM4, FARS2, SLX9, NCALD, DNAJB2, SPAG8, MAFG, RPN1, SLC25A14, ITFG2, BNC1, CDKN2A, ARHGAP29, ANKRD42, NME7, BLZF1, TAOK2, BAMBI, APLP1, ING2, E2F8, ADISSP, C1orf21,
AZIN2, CBX2, TMEM255B, GAGE12F, NUDT4, NBR1, SWI5, GOLGA2, POLDIP3, GAGE7, GAGE6, GAGE5, GAGE4, GAGE12I, GAGE12B, PLXNB1, TASP1, ABCB8, CFAP126, RSPH4A, BRD2, USP2, PARP8, CTNNB1, JUN,
PIBF1, DIS3, BCLAF1, LRPAP1, EYA1, FGF12, CFAP221, HSPA1B, NAA20, DHX9, TECPR2, CINP, UBN2, UBE4B, WWOX, NIBAN1, WDR27, C6orf120, KRT8, SPEF2, CFAP276, AKAP13, MYADM, GDPGP1, CIB1,
ICA1L, DNAJC25-GNG10, DNAJC25, SUCO, PMFBP1, WDR93, PEX11A, HPCAL4, DCTN3, BMPR1B, PDXDC1, ARHGEF5, DENND1B, BDP1, ARG2, EIF2B2, SIX3, HIGD2B, BBS4, SQLE, BOLA2, SLC6A20, ERCC1, FAM86B2, PFDN4,
IKZF3, KMT5B, CBX8, COMMD8, GLCE, ZNF596, TEKT1, RPL30, KIF27, FH, PCM1, OXNAD1, EIF2D, DPH3, AMZ2, MCAT, SBNO1, DUX4, CATIP, KNTC1, ALS2, PGK1, CHD1L, TECR, GAGE2C,
GAGE2B, GAGE2A, UBE2L3, FAM151B, ZNF584, EMC3, HOMER1, NPL, NSFL1C, TMEM109, SLC30A3, SANBR, SPATA6, RFX2, JAM3, ZNHIT2, TFDP2, C2CD2L, RAD50, CDC37, PSMA5, CFAP69, PPP2R5C, DNAH14, IFT57,
SMKR1, LHX8, BOLA2-SMG1P6, ATF3, TRIQK, CCDC57, SNAP47, JMJD4, POLR2J3, TTLL5, ERG28, SSX2IP, BBS12, XRCC1, TRIM2, RGS2, MARCHF10, ADPGK, PSEN2, KIF14, PIGX, CEP19, TTLL4, ZNF3, SEPTIN9,
TRIM37, WDPCP, MDH1, MTRNR2L9, STK35, UAP1, LIMS2, ARF3, CRY2, KCNH3, ABAT, CHERP, PPP4R4, RASSF5, HM13, ARHGEF11, DENND4A, AGPS, TBC1D30, SGK3, DDX3X, RFK, FILIP1L, TOP3B, C7orf25,
HTR7, MKS1, NDUFA5, ERI3, LIN54, DNM3, GLRX2, SDCBP, NOS1AP, SMG6, NEMP1, LYRM1, DCUN1D3, SOX7, TRDMT1, THOC3, PLAAT1, POTEH, RAB4A, FIGN, SS18L2, SEC22C, DLG1, DNAH2, NDFIP1,
PHACTR2, CTXND1, DENND2B, MCL1, DNAJC24, DCDC1, RBKS, BABAM2, POTEB, CPNE5, DPY19L2, CCDC39, AHCYL2, NNT, IRAK1BP1, USF1, ZNF444, AHR, TSEN15, SLX1B, SLX1A, SYT6, CDK9, FSD1L, IL6ST,
INTU, EIF2S2, ZNF713, PDE4DIP, COXFA4L3, TRAPPC9, GNAL, PEX16, RSPH10B2, RSPH10B, PKP4, CCDC148, TLCD4, NR3C1, LOC101928764, ACOT7, RABL2A, RIPK4, FTCDNL1, TMOD3, ZNF627, FAM167A, DSTYK, MICU3, PPP1R16A
